Organism: Homo sapiens
Source: DSigDB
Evidence: text mining of abstracts

Genes named with it (3):
- BRD2 (bromodomain containing 2): PMID 22703959, 23236560, 21640345, 20379731, 24179871, 23936598
- SCN5A (sodium voltage-gated channel alpha subunit 5): PMID 22296973, 22160464, 22291742, 22923150, 23873146, 24179871
- SHBG (sex hormone binding globulin): PMID 21721593, 24020909, 20444909, 20443719, 19672744, 23410231

Compound: estradiol valerate
